# M1 macrophage, Adipose tissue

Organism: Homo sapiens
Source: CellMarker 2.0
Tissue: Adipose tissue
Condition: normal

Marker genes (2):
- CD68 (CD68 molecule): experiment (PMID 34380013)
- TREM2 (triggering receptor expressed on myeloid cells 2): experiment (PMID 34380013)

Cell Ontology: CL:0000863
Papers: Spatial mapping reveals human adipocyte subpopulations with distinct sensitivities to insulin. Cell metabolism 2021 (PMID 34380013)
